microRNA set: Crebrf
Species: Mus musculus
Database: miEAA, miRTarBase mature

microRNAs (12):
- mmu-miR-129-5p
- mmu-miR-17-5p
- mmu-miR-207
- mmu-miR-338-5p
- mmu-miR-34b-5p
- mmu-miR-381-3p
- mmu-miR-466f-3p
- mmu-miR-467f
- mmu-miR-5101
- mmu-miR-539-3p
- mmu-miR-582-3p
- mmu-miR-9-5p
